NONHSAG024697
Homo sapiens, miEAA, NPInter mature

microRNAs (9):
- hsa-miR-6884-5p
- hsa-miR-129-5p
- hsa-miR-551b-5p
- hsa-miR-129-2-3p
- hsa-miR-134-5p
- hsa-miR-3118
- hsa-miR-551a
- hsa-miR-339-5p
- hsa-miR-485-3p
